Organism: Mus musculus
Source: Alliance of Genome Resources disease annotations
Evidence codes: IEA electronic annotation

Associated genes (36):
- Atp5f1a (ATP synthase F1 subunit alpha): marker via orthology, IEA based on ATP5F1A (Hsa)
- Avp (arginine vasopressin): marker via orthology, IEA based on Avp (Rno)
- Bdnf (brain derived neurotrophic factor): marker via orthology, IEA based on Bdnf (Rno)
- Cdk5 (cyclin dependent kinase 5): marker via orthology, IEA based on Cdk5 (Rno)
- Creb1 (cAMP responsive element binding protein 1): implicated via orthology, IEA based on Creb1 (Rno)
- Eif4e (eukaryotic translation initiation factor 4E): marker via orthology, IEA based on Eif4e (Rno)
- Epo (erythropoietin): marker via orthology, IEA based on Epo (Rno)
- Fgfr1 (fibroblast growth factor receptor 1): marker via orthology, IEA based on Fgfr1 (Rno)
- Flt1 (FMS-like tyrosine kinase 1): marker via orthology, IEA based on Flt1 (Rno)
- Gclm (glutamate-cysteine ligase, modifier subunit): implicated via orthology, IEA based on GCLM (Hsa)
- Gpx1 (glutathione peroxidase 1): marker via orthology, IEA based on Gpx1 (Rno)
- Grin1 (glutamate receptor, ionotropic, NMDA1 (zeta 1)): marker via orthology, IEA based on GRIN1 (Hsa)
- Grin2a (glutamate receptor, ionotropic, NMDA2A (epsilon 1)): marker via orthology, IEA based on GRIN2A (Hsa)
- Grin2b (glutamate receptor, ionotropic, NMDA2B (epsilon 2)): marker via orthology, IEA based on GRIN2B (Hsa)
- Gsk3b (glycogen synthase kinase 3 beta): implicated via orthology, IEA based on Gsk3b (Rno)
- Hspa1a (heat shock protein family A (Hsp70) member 1A): implicated via orthology, IEA based on HSPA1A (Hsa)
- Igf1 (insulin-like growth factor 1): marker via orthology, IEA based on Igf1 (Rno); IEA based on IGF1 (Hsa)
- Igf1r (insulin-like growth factor I receptor): implicated via orthology, IEA based on IGF1R (Hsa)
- Il1b (interleukin 1 beta): marker via orthology, IEA based on IL1B (Hsa)
- Mapk1 (mitogen-activated protein kinase 1): marker via orthology, IEA based on Mapk1 (Rno)
- Mapt (microtubule-associated protein tau): implicated via orthology, IEA based on Mapt (Rno)
- Mir143 (microRNA 143): marker via orthology, IEA based on MIR143 (Hsa)
- Mmp2 (matrix metallopeptidase 2): marker via orthology, IEA based on Mmp2 (Rno)
- Mtor (mechanistic target of rapamycin kinase): marker via orthology, IEA based on Mtor (Rno)
- Nefl (neurofilament, light polypeptide): marker via orthology, IEA based on NEFL (Hsa)
- Nox1 (NADPH oxidase 1): implicated via orthology, IEA based on Nox1 (Rno)
- Ntrk2 (neurotrophic tyrosine kinase, receptor, type 2): marker via orthology, IEA based on Ntrk2 (Rno)
- Pon2 (paraoxonase 2): implicated via orthology, IEA based on PON2 (Hsa)
- Rpgrip1l (Rpgrip1-like): implicated via orthology, IEA based on RPGRIP1L (Hsa)
- Rps6 (ribosomal protein S6): marker via orthology, IEA based on Rps6 (Rno)
- Snca (synuclein, alpha): marker via orthology, IEA based on SNCA (Hsa)
- Sncg (synuclein, gamma): marker via orthology, IEA based on SNCG (Hsa)
- Srebf2 (sterol regulatory element binding factor 2): implicated via orthology, IEA based on SREBF2 (Hsa)
- Sst (somatostatin): marker via orthology, IEA based on Sst (Rno)
- Tnf (tumor necrosis factor): implicated via orthology, IEA based on TNF (Hsa)
- Trp53 (transformation related protein 53): marker via orthology, IEA based on Tp53 (Rno)

Further genes annotated to more specific terms (2):
- Notch3 (notch 3)
- Htra1 (HtrA serine peptidase 1)

Disease: vascular dementia
A dementia that involves impairments in cognitive function caused by problems in blood vessels that feed the brain.
Identifier: DOID:8725
Synonyms: acute onset vascular dementia; Arteriosclerotic Dementia; arteriosclerotic dementias; Binswanger's Disease; Binswanger's Encephalopathy; Binswanger Disease
Parent terms: is a dementia; is a intracranial arteriosclerosis; is a cerebrovascular disease; is a Leukoencephalopathies
Child terms with annotated genes: CADASIL (2)
